Organism: Arabidopsis thaliana
Source: Gene Ontology annotations
Aspect: molecular function
Evidence codes: IDA direct assay; IEA electronic annotation

Genes annotated directly (1):
- Z-ISO: enables, IDA PMID:20335404; IEA

GO term: 9,15,9'-tri-cis-zeta-carotene isomerase activity
Catalysis of the reaction: 9,9',15-tri-cis-zeta-carotene = 9,9'-di-cis-zeta-carotene.
Identifier: GO:0090471
Parent terms: is a cis-trans isomerase activity
